2-nitroanisole
Homo sapiens, Harmonizome dataset CTD Gene-Chemical Interactions

A member of the class of 2-nitroanisoles that is anisole in which one of the hydrogens ortho to the methoxy group is replaced by a nitro group. (Chemical Entities of Biological Interest Ontology, CHEBI_48722)

Link: http://ctdbase.org/detail.go?type=chem&acc=C005328
Set type: chemical
Association: gene-chemical associations by manual literature curation
Measurement: association by literature curation

Genes (7):
- CYP2E1 (cytochrome P450 family 2 subfamily E member 1)
- CYP2C9 (cytochrome P450 family 2 subfamily C member 9)
- CYP1A2 (cytochrome P450 family 1 subfamily A member 2)
- CYP1A1 (cytochrome P450 family 1 subfamily A member 1)
- CYP2C19 (cytochrome P450 family 2 subfamily C member 19)
- XDH (xanthine dehydrogenase)
- CYP2B6 (cytochrome P450 family 2 subfamily B member 6)
